esophageal squamous cell carcinoma cell
Homo sapiens, Harmonizome dataset TISSUES Text-mining Tissue Protein Expression Evidence Scores

Squamous cell carcinoma is the most common type of esophageal cancer, accounting for 95% of all esophageal cancers worldwide. (BRENDA Tissue and Enzyme Source Ontology, BTO_0002861)

Set type: tissue
Association: protein-tissue associations from automated text-mining of biomedical literature
Measurement: association by text-mining

Genes (316):
HACD4, NAA10, DELEC1, RAPGEFL1, GPR158, ECRG4, RBMS3, FAM135B, COXFA4L3, CCND1, TMPRSS11A, STOML2, MIR25, MAP1LC3C, ZIK1, ZSCAN18, DIRAS1, BAGE3, S100A14, FSCN1, SYF2, CDH1, RSRC2, DENND2D, THSD1,
RSPO4, WRAP53, CTNND2, RIOX2, ARHGEF4, MIR203A, CKS2, CDC25B, LOXL2, PTGS2, CCDC88A, TSPYL5, NDUFAF2, AKT1, SETD1B, MIR145, CACNA2D3, MIR21, LRATD2, ASH1L, SMARCD2, TSPYL4, CDK6, FSCN3, CSNK1A1,
REPS2, RACK1, SMYD2, TP53, FSCN2, CIAO1, NPRL2, PDGFRL, RARB, RAB37, RPL6, WIF1, NKX2-8, MTOR, LTO1, BMI1, MIR100, PLCD1, CDK4, STAT3, ADAM29, AKIP1, DSC2, CENPF, MMP26,
COX6C, RPN2, PTEN, CDH13, PHF8, SHROOM2, MARCHF8, UBE2M, MED23, SSBP2, E2F5, CAPZA1, SERBP1, EIF5A2, DACT2, ERP44, MAP3K3, MCRS1, MMP21, EZH2, EHD2, MYEOV, NDRG2, ERO1A, MMP2,
S100A4, MIR98, CCT5, PCDH17, RAD51, CCN1, TSGA10, YES1, ITGB4, RNF8, STOM, FGF4, EMP3, MAD2L1P1, TP53INP1, SKP2, CDKN1A, PPP1R3A, MMP14, HAUS3, SOX6, CCAR2, MT1M, SPINT2, DNMT3B,
FLOT1, ELP1, HAS3, SPRR3, LRP1B, DUSP6, PLK1, HSPB2, SLC52A3, TNFAIP8, BIRC6, PARD3, UCHL1, TTN, RETREG1, RABAC1, MAD2L1, KRT4, KRT13, BUB1B, GPX7, PDCD4, KLF5, EGFR, UBE2L3,
EZR, SLC39A6, MDM2, PLCE1, MACC1, WNT2, ATF3, ZFP42, MADD, MMP9, PBX2, PSMD10, BIRC5, ITGA3, FERMT2, SFRP2, CASP9, TNK2, DIABLO, TFAP2B, SUB1, CCNB1, PFKL, PRKCI, CTHRC1,
MTDH, GGCT, PTTG1, UPK1A, RRAS2, RAB25, POU3F3, GOLPH3, FGF19, SPRY4, TPM4, PIK3CA, TMEFF2, SGTA, ZEB2, GDI2, KPNA2, ZMYND10, CTSV, EIF2AK2, ANXA1, MIR15B, KAT2B, CDK2, ECT2,
ERBB2, MIR133B, MIR10A, DVL3, MT1G, SEMA3B, SHANK2, RRM2B, MIR183, PARP1, PKP1, MIR214, GPR39, MIR27B, NOXO1, SLC31A1, NFIL3, IVL, BNIP3L, LTBP3, CLDN6, SLC12A6, TPX2, LTBP2, TWIST1,
CALR, PYCARD, H2AX, CCNG2, RUNX3, BHLHE40, MIR192, PTK6, DNMT1, FOSL1, NUPR1, CTTN, ITGA6, NEFH, MAP4, CTBP2, BIRC2, TNFAIP6, FHIT, SULF1, CRNN, PDPN, HSP90AA1, ATF4, DIRAS3,
CTCFL, VEGFC, IGFBP3, CDK11A, ALOX15, RASSF1, FLOT2, METAP2, MMP7, MAPK7, CRABP1, HRAS, WNT5A, CITED2, PINX1, FABP5, CCNE2, TRAF6, EIF5A, ULK1, TYMS, CHEK1, CSTA, BIRC3, ID1,
RAP1B, PTPRD, CASP7, UMPS, HYAL2, FOXC1, CASP3, HOPX, VEGFA, MTSS1, YAP1, CELSR3, NEO1, TNFRSF25, RB1, MSN, CCN2, MTAP, GSTM3, ATRX, ANXA5, CDKN2A, EPHA3, ZHX2, NGFR,
ABCG2, PCNA, NDUFB9, DROSHA, CEACAM5, SULT2B1, DGCR8, MYCL, CCND2, MIR223, SNAI2, MTA1, PCDH11Y, PIN1, PGAM2, RIPK1
